# PMC4832112 F1

Organism: Homo sapiens
Source: Enrichr library PFOCR Pathways 2023
Set type: genes read from a pathway figure of a published paper
Resource: https://pfocr.wikipathways.org/

Genes (9):
CYLD, FADD, FAS, MLKL, TAB1, TAB2, TLR3, TRADD, TRAF2

Study: PMC4832112
